progressive familial heart block type IB
Homo sapiens, Rat Genome Database disease ontology annotations

A progressive familial heart block characterized by that has material basis in heterozygous mutation in the TRPM4 gene on chromosome 19q13.

Identifier: DOID:0111076
Synonyms: PFHB1B; PFHBIB; progressive familial heart block type 1B
Parent terms: is a autosomal dominant disease; is a Progressive Familial Heart Block Type I
Evidence codes: EXP inferred from experiment; IAGP association of genotype and phenotype

Genes annotated directly (1):
- TRPM4 (transient receptor potential cation channel subfamily M member 4): EXP from CTD; IAGP from ClinVar; IAGP from OMIM; 15 more
